# protein dimerization activity

Organism: Candidozyma auris
Source: Gene Ontology annotations
Aspect: molecular function
Evidence codes: IEA electronic annotation

The formation of a protein dimer, a macromolecular structure consists of two noncovalently associated identical or nonidentical subunits.

Genes annotated directly: enables, IEA (33):
B9J08_000772, B9J08_000868, B9J08_001332, B9J08_001449, B9J08_001679, B9J08_002230, B9J08_002303, B9J08_002915, B9J08_003278, B9J08_003409, B9J08_003425, B9J08_003646, B9J08_004169, B9J08_004171, B9J08_005010, B9J08_005038, B9J08_005275, CJI97_000251, CJI97_000773, CJI97_001155, CJI97_001272, CJI97_001553, CJI97_001846, CJI97_002341, CJI97_002989,
CJI97_003353, CJI97_003484, CJI97_003721, CJI97_004235, CJI97_005093, CJI97_005122, CJI97_005359, RTG3

Further genes annotated to more specific terms (57):
- B9J08_002195
- CJI97_005566
- CJI97_001587
- B9J08_005145
- B9J08_003449
- B9J08_000533
- CJI97_002263
- B9J08_003412
- B9J08_002072
- B9J08_002881
- CJI97_004783
- B9J08_003368
- B9J08_003684
- B9J08_000679
- CJI97_000680
- CJI97_003487
- B9J08_001599
- B9J08_002073
- CJI97_000535
- B9J08_000862
- B9J08_005144
- CJI97_001012
- B9J08_000993
- CJI97_004698
- B9J08_001904
- B9J08_003996
- CJI97_002972
- CJI97_003443
- CJI97_003523
- B9J08_004669
- CJI97_005229
- CJI97_003915
- CJI97_000880
- B9J08_003938
- CJI97_003759
- CJI97_002264
- B9J08_000757
- B9J08_004754
- CJI97_003444
- B9J08_005483
- CJI97_002937
- B9J08_003842
- B9J08_003369
- CJI97_002955
- CJI97_004027
- B9J08_002898
- CJI97_005228
- B9J08_004845
- B9J08_000667
- CJI97_003147
- B9J08_002750
- CJI97_000668
- CJI97_000758
- B9J08_000660
- B9J08_004457
- B9J08_003075
- CJI97_004521

Identifier: GO:0046983
Parent terms: is a protein binding
Child terms with annotated genes: protein homodimerization activity (8); protein heterodimerization activity (49)
